GO term: nuclear cap binding complex
Species: Sus scrofa
Database: Gene Ontology annotations
Description: A conserved heterodimeric protein complex that binds to the 5' terminal cap structure m7G(5')ppp(5')N of nascent eukaryotic RNA polymerase II transcripts such as pre-mRNA and U snRNA. The consists of proteins known as CBP20 and CBP80, binds to cap structures in the nucleus, and is involved in pre-mRNA splicing, 3'-end formation, and RNA nuclear export.
Identifier: GO:0005846
Synonyms: nuclear CBC
Parent terms: is a RNA cap binding complex
Aspect: cellular component
Evidence codes: IBA biological aspect of ancestor; IEA electronic annotation

Genes annotated directly (4):
- NCBP1 (nuclear cap binding protein subunit 1): part of, IEA; IBA
- NCBP2L: part of, IEA; IBA
- NCBP3 (nuclear cap binding subunit 3): part of, IEA
- NCBP2 (nuclear cap binding protein subunit 2): part of, IEA; IBA
